PDE6B (Homo sapiens): relations recorded in curated interaction databases

PDE6B interacts with CLOCK (BioGRID) [PMID 33961781]; CTBP1 (BioGRID) [PMID 36688959]; FEM1B (BioGRID) [PMID 33961781]; MUL1 (BioGRID) [PMID 33961781]; PDE6A (HPRD) [PMID 10373499]; PDE6D (HPRD) [PMID 10373499]; PIWIL1 (BioGRID) [PMID 33961781]; PPP1CC (BioGRID) [PMID 17683050]; PYGB (BioGRID) [PMID 33961781]; RBM10 (BioGRID) [PMID 33961781].